DICHLOROPHEN
Homo sapiens, Harmonizome dataset DGIdb Drug Targets 2026

Link: https://dgidb.org/results?searchType=drug&searchTerms=DICHLOROPHEN
Set type: drug
Association: protein-drug associations by data aggregation and curation
Measurement: association by data aggregation

Genes (18):
- RAPGEF4 (Rap guanine nucleotide exchange factor 4)
- NR1H4 (nuclear receptor subfamily 1 group H member 4)
- RXRA (retinoid X receptor alpha)
- TSHR (thyroid stimulating hormone receptor)
- RORC (RAR related orphan receptor C)
- PPARD (peroxisome proliferator activated receptor delta)
- HSP90AA1 (heat shock protein 90 alpha family class A member 1)
- ALOX15 (arachidonate 15-lipoxygenase)
- PPARG (peroxisome proliferator activated receptor gamma)
- HPGD (15-hydroxyprostaglandin dehydrogenase)
- ESR1 (estrogen receptor 1)
- KCNH2 (potassium voltage-gated channel subfamily H member 2)
- IDH1 (isocitrate dehydrogenase (NADP(+)) 1)
- MAPT (microtubule associated protein tau)
- TP53 (tumor protein p53)
- GMNN (geminin DNA replication inhibitor)
- NFE2L2 (NFE2 like bZIP transcription factor 2)
- AR (androgen receptor)
